Organism: Homo sapiens
Source: miEAA, miRTarBase mature

microRNAs (3):
hsa-miR-218-5p, hsa-miR-34a-5p, hsa-miR-4740-3p

microRNA set: CDKN2C
